GO term: cytosine catabolic process
Species: Escherichia coli K-12
Database: Gene Ontology annotations
Description: The chemical reactions and pathways resulting in the breakdown of cytosine, 4-amino-2-hydroxypyrimidine, a pyrimidine derivative that is one of the five main bases found in nucleic acids; it occurs widely in cytidine derivatives.
Identifier: GO:0006209
Synonyms: cytosine breakdown; cytosine catabolism; cytosine degradation
Parent terms: is a pyrimidine nucleobase catabolic process; is a cytosine metabolic process
Aspect: biological process
Evidence codes: IBA biological aspect of ancestor; IMP mutant phenotype

Genes annotated directly (1):
- codA (cytosine/isoguanine deaminase): acts upstream of or within, IMP PMID:4561896 | involved in, IBA
